en2
Homo sapiens, Harmonizome dataset GeneRIF Biological Term Annotations

engrailed homeobox 2. Homeobox-containing genes are thought to have a role in controlling development. In Drosophila, the 'engrailed' (en) gene plays an important role during development in segmentation, where it is required for the formation of posterior compartments. Different mutations in the mouse homologs, En1 and En2, produced different developmental defects that frequently are lethal. The human engrailed homologs 1 and 2 encode homeodomain-containing proteins and have been implicated in the control of pattern formation during development of the central nervous system. [provided by RefSeq, Jul 2008] (NCBI Entrez Gene Database, 2020)

Set type: biological term
Association: gene-biological term associations from literature-supported statements describing functions of genes
Measurement: association by literature curation

Genes (2):
- EN2 (engrailed homeobox 2)
- MID1 (midline 1)
